Organism: Mus musculus
Source: Alliance of Genome Resources disease annotations
Evidence codes: IEA electronic annotation

Associated genes (1):
- Smarcb1 (SWI/SNF related BAF chromatin remodeling complex subunit B1): implicated via orthology, IEA based on SMARCB1 (Hsa)

Disease: schwannomatosis 1
A schwannomatosis that has material basis in germline heterozygous mutation in the SMARCB1 gene on chromosome 22q11.23.
Identifier: DOID:0070480
Synonyms: SMARCB1-related schwannomatosis; SWN1; SWNTS1
Parent terms: is a schwannomatosis
